Organism: Rattus norvegicus
Source: Rat Genome Database disease ontology annotations
Evidence codes: ISO sequence orthology; ISS sequence or structural similarity

Genes annotated directly (1):
- Nhs (NHS actin remodeling regulator): ISO from CTD; ISO from OMIM; ISO from ClinVar PMID:14564667; 2 more

Disease: Nance-Horan syndrome
A syndrome that has material basis in mutation in the NHS gene on chromosome Xp22 and is characterized by congenital cataract leading to profound vision loss, characteristic dysmorphic features and dental anomalies.
Identifier: DOID:0060599
Synonyms: cataract-dental syndrome; Mesiodens-Cataract syndrome; NHS; X-linked cataract, with Hutchinsonian teeth
Parent terms: is a X-linked dominant disease; is a syndrome; is a cataract; is a Tooth Abnormalities
